Organism: Drosophila melanogaster
Source: FlyEnrichr library WikiPathways 2018
Set type: genes taking part in a curated pathway

Genes (23):
CG5214 CG7430 Fum1 Idh3a Idh3b Idh3g kdn mAcon1 Mdh1 Mdh2 muc Ogdh PCB Pdha Pdhb Pdk Pdp Scsalpha1 ScsbetaA ScsbetaG SdhA SdhB SdhC

Gene list: TCA Cycle WP551
